# notochord formation

Organism: Mus musculus
Source: Gene Ontology annotations
Aspect: biological process
Evidence codes: IGI genetic interaction; IMP mutant phenotype

The formation of the notochord from the chordamesoderm. The notochord is composed of large cells packed within a firm connective tissue sheath and is found in all chordates at the ventral surface of the neural tube. In vertebrates, the notochord contributes to the vertebral column.

Genes annotated directly (5):
- Crb2 (crumbs family member 2): involved in, IMP PMID:22072575
- Efna1 (ephrin A1): acts upstream of or within, IGI with Epha2 PMID:11287184
- Epha2 (Eph receptor A2): acts upstream of or within, IGI with Efna1 PMID:11287184; IMP PMID:11287184
- T (brachyury, T-box transcription factor T): acts upstream of or within, IMP PMID:7589801
- T2 (brachyury 2): acts upstream of or within, IMP PMID:7589801

Identifier: GO:0014028
Parent terms: is a anatomical structure formation involved in morphogenesis; part of nervous system development; part of notochord morphogenesis
